Organism: Schizosaccharomyces pombe
Source: Gene Ontology annotations
Aspect: cellular component
Evidence codes: IDA direct assay; IEA electronic annotation; ISO sequence orthology

Genes annotated directly (75):
- rpl15 (60S ribosomal protein eL15): part of, IDA PMID:36423630
- rpl14 (60S ribosomal protein eL14): part of, IDA PMID:36423630
- nog1 (GTP-binding protein Nog1): part of, IDA PMID:36423630
- rpl1701 (60S ribosomal protein uL22 RPL17): part of, IDA PMID:36423630; IEA
- nop16 (ribosome biogenesis protein Nop16): part of, IDA PMID:36423630
- rpl2101 (60S ribosomal protein eL21): part of, IDA PMID:36423630; IEA
- wdr74 (ribosome biogenesis protein wdr74): part of, IDA PMID:36423630
- rlp7 (ribosome biogenesis protein rlp7): part of, IDA PMID:36423630; IEA
- rpl2102 (60S ribosomal protein eL21): part of, IDA PMID:36423630; IEA
- rpl6 (60S ribosomal protein eL6): part of, IDA PMID:36423630
- rpl3002 (60S ribosomal protein eL30): part of, IDA PMID:36423630
- rpl3702 (60S ribosomal protein eL37): part of, IDA PMID:36423630; IEA
- nop52 (Nop52 family nucleolar protein): part of, IDA PMID:36423630
- spb1 (rRNA methyltransferase Spb1): part of, IDA PMID:36423630
- rpl901 (60S ribosomal protein L9): part of, IDA PMID:36423630
- rpl13 (60S ribosomal protein eL13): part of, IDA PMID:36423630
- rpl1602 (60S ribosomal protein uL13): part of, IDA PMID:36423630
- bms1 (GTP-binding protein Bms1): part of, IEA
- rpl35A01 (60S ribosomal protein eL33): part of, IDA PMID:36423630
- rpl2501 (60S ribosomal protein uL23): part of, IDA PMID:36423630
- rpl1801 (60S ribosomal protein L18): part of, IDA PMID:36423630
- rpl401 (60S ribosomal protein uL4): part of, IDA PMID:36423630
- rpl1802 (60S ribosomal protein eL18): part of, IDA PMID:36423630
- tif6 (translation initiation factor-like ribosome biogenesis protein): part of, IDA PMID:36423630
- rpl302 (60S ribosomal protein L3): part of, IDA PMID:36423630; IEA
- rpl1601 (60S ribosomal protein uL13): part of, IDA PMID:36423630
- ytm1 (ribosome biogenesis protein Ytm1): part of, IDA PMID:36423630
- rpl8 (60S ribosomal protein eL8): part of, IDA PMID:36423630
- rpl2702 (60S ribosomal protein eL27): part of, IDA PMID:36423630
- ani2 (FKBP-type peptidyl-prolyl cis-trans isomerase): part of, IDA PMID:36423630; IEA
- nsa2 (ribosome biogenesis protein nsa2): part of, IDA PMID:36423630
- rpl3401 (60S ribosomal protein L34): part of, IDA PMID:36423630
- rpl1901 (60S ribosomal protein L19): part of, IDA PMID:36423630; IEA
- rpf1 (Brix domain-containing protein Rpf1): part of, IDA PMID:36423630
- erb1 (WD repeat/BOP1NT protein): part of, IDA PMID:36423630
- rpl1702 (60S ribosomal protein uL22): part of, IDA PMID:36423630; IEA
- SPOM_SPAC8F11.04 (U3 snoRNP-associated Cic1/Utp30 family protein): part of, IDA PMID:36423630
- llp1 (ribosome biogenesis protein Llp1): part of, IDA PMID:36423630
- rpl3703 (60S ribosomal protein eL37): part of, IEA
- rpl3602 (60S ribosomal protein L36): part of, IDA PMID:36423630
- SPOM_SPCC1827.05C (RNA-binding protein NIFK): part of, IDA PMID:36423630
- rpl2801 (60S ribosomal protein uL15): part of, IDA PMID:36423630
- rpl2802 (60S ribosomal protein uL15): part of, IDA PMID:36423630
- rpl2301 (60S ribosomal protein L23): part of, IDA PMID:36423630
- ani1 (FKBP-type peptidyl-prolyl cis-trans isomerase): part of, IDA PMID:36423630; IEA
- rpl402 (60S ribosomal protein uL4): part of, IDA PMID:36423630
- rpl3402 (60S ribosomal protein L34): part of, IDA PMID:36423630
- has1 (ATP-dependent RNA helicase Has1): part of, IDA PMID:36423630
- skb15 (p21-activated protein kinase inhibitor Skb15): part of, IDA PMID:17308036
- rpl2701 (60S ribosomal protein L27): part of, IDA PMID:36423630
- ebp2 (rRNA processing protein Ebp2): part of, IDA PMID:36423630
- rpl3001 (60S ribosomal protein eL30): part of, IDA PMID:36423630
- mrt4 (mRNA turnover and ribosome assembly protein Mrt4): part of, IDA PMID:36423630; IEA
- rpl22 (60S ribosomal protein eL22): part of, IDA PMID:36423630
- rpl3601 (60S ribosomal protein L36): part of, IDA PMID:36423630
- rpl1902 (60S ribosomal protein L19): part of, IDA PMID:36423630; IEA
- rpl701 (RNase MRP subunit, ribosomal protein L7-like Rpl701): part of, IDA PMID:36423630; IEA
- grn1 (GTPase Grn1): part of, IDA PMID:36423630; IEA
- rpl3202 (60S ribosomal protein eL32): part of, IDA PMID:36423630
- rlp24 (ribosome biogenesis protein rlp24): part of, IDA PMID:36423630
- rpl702 (60S ribosomal protein L7b): part of, IDA PMID:36423630; IEA
- nip7 (RNA-binding and ribosome biogenesis protein): part of, IDA PMID:36423630
- brx1 (ribosome biogenesis protein brx1): part of, IDA PMID:36423630
- rpl2001 (60S ribosomal protein eL20): part of, IDA PMID:36423630; IEA
- rpl31 (60S ribosomal protein eL31): part of, IDA PMID:36423630
- rpl26 (60S ribosomal protein uL24): part of, IDA PMID:36423630
- mak16 (nuclear HMG-like acidic protein Mak16): part of, IDA PMID:36423630; IEA
- rpl3201 (60S ribosomal protein L32): part of, IDA PMID:36423630
- rpl2002 (60S ribosomal protein eL20): part of, IDA PMID:36423630; IEA
- ppp1 (pescadillo-family ribosome biogenesis protein): part of, IDA PMID:36423630
- rpl3801 (60S ribosomal protein eL38): part of, IDA PMID:36423630
- rpl301 (60S ribosomal protein L3): part of, IDA PMID:36423630; IEA
- loc1 (pre-ribosomal protein Loc1): part of, ISO
- rpl35 (60S ribosomal protein L35): part of, IDA PMID:36423630; IEA
- rpl39 (60S ribosomal protein eL39 RPL39): part of, IDA PMID:36423630

Further genes annotated to more specific terms (78):
mis3, noc202, nop14, nat10, noc4, utp20, enp2, rps13, sof1, rei1, snu13, mrd1, kri1, utp4, noc1, noc3, SPOM_SPCC23B6.02C, utp8, utp21, rrs1, utp24, utp14, fib1, ltv1, mpp10,
rrp7, pwp2, noc201, imp3, sdo1, enp1, rrp5, utp6, nop58, rps2, dip2, rio2, tsr1, nan1, rcl1, rrp36, ckb2, utp25, dbp10, utp3, rsa3, SPOM_SPAC1B9.03C, SPOM_SPBC4.02C, utp18, bfr2,
rrp9, ckb1, imp4, utp10, rps7, utp7, yar1, utp23, nop9, slx9, utp13, utp15, rio1, hca4, rpp0, nop56, cka1, sqt1, utp11, mra1, utp22, bud22, nob1, utp16, lcp5,
cms1, dhx37, utp5

GO term: preribosome
Any complex of pre-rRNAs, ribosomal proteins, and associated proteins formed during ribosome biogenesis.
Identifier: GO:0030684
Parent terms: is a ribonucleoprotein complex
Child terms with annotated genes: 90S preribosome (36); preribosome, large subunit precursor (26); preribosome, small subunit precursor (13); small-subunit processome (48)
